# Bronchogenic cyst

Organism: Homo sapiens
Source: Enrichr library Rare Diseases AutoRIF Gene Lists
Set type: genes associated with a disease
Resource: https://amp.pharm.mssm.edu/geneshot/

Genes (57):
C2, KIT, AMH, SACS, KL, MAL, COIL, ANG, FRY, TTF1, CD34, MAK, IDE, REN, PROX1, CAST, GAN, CEACAM5, C7, PAX8, C5, ADM, AIDA, PGR, ITCH,
SPN, ASL, SCN5A, MARCO, MOS, FLCN, NAV1, C6, CPM, CARS1, CDX2, POLE, NMS, ABO, SPINK1, AGA, LAT, NOTO, FH, MSN, PTH, TEC, BCR, PNP, PAM,
CAD, ESD, MARS1, BAD, GFAP, SMS, ATM
